GO term: negative regulation of monoatomic ion transmembrane transport
Species: Rattus norvegicus
Database: Gene Ontology annotations
Description: Any process that stops, prevents, or reduces the frequency, rate or extent of the directed movement of ions from one side of a membrane to the other.
Identifier: GO:0034766
Synonyms: down regulation of transmembrane ion transport; down-regulation of transmembrane ion transport; downregulation of transmembrane ion transport; negative regulation of ion membrane transport; negative regulation of transmembrane ion transport
Parent terms: is a negative regulation of transmembrane transport; is a regulation of monoatomic ion transmembrane transport; is a negative regulation of monoatomic ion transport
Regulates: negatively regulates monoatomic ion transmembrane transport
Child terms with annotated genes: negative regulation of ion transmembrane transporter activity (11); negative regulation of anion transmembrane transport (3); negative regulation of cation transmembrane transport (79)
Aspect: biological process
Evidence codes: IDA direct assay; IEA electronic annotation; IMP mutant phenotype

Genes annotated directly (3):
- Crbn (cereblon): involved in, IDA PMID:16045448; IEA
- Slc26a5 (solute carrier family 26 member 5): involved in, IDA PMID:15660259
- Ywhaq (tyrosine 3-monooxygenase/tryptophan 5-monooxygenase activation protein, theta): involved in, IMP PMID:22911758

Further genes annotated to more specific terms (82):
Fmr1, Mir208a, Camk2d, Fcrl5, Tgfb1, Calm2, Ahr, Mir448, Mir192, Fkbp1b, Sestd1, Hk1, Hamp, Kcne1, Nos1, Nedd4, Calm1, Bcl2, Nedd4l, Mir208b, Wwp2, Kcne3, Atp7a, Ntsr1, Mmp9,
Vdac1, Mir24-1, Kel, Rem1, Kcnh2, Trdn, Bin1, Cav3, Pcsk9, Osr1, Ptger3, Ucp2, Fbxo11, Mcub, Zfas1, Stk39, Iscu, Rgs4, Mir26a1, Ank3, Mir24-2, Epo, Mir29b1, Ywhae, Tgfb2,
Mir103a2, Atp1a2, Mir200c, Pik3c2a, Ubqln1, Cbarp, Trpv1, Mir499a, Mtor, Kcne5, Akt1, Agrn, Sln, Pln, Slc30a1, Prkce, Calm3, Mir29b-3, Mir29b2, Ubr3, Mir1a-1, Gsto1, Tmbim6, Kcne2, Mir30d,
Commd1, Cav1, Mir212, Calca, Fgf12, Mir103a1, Drd3
